PACADD-161
Homo sapiens, Enrichr library DepMap CRISPR GeneDependency CellLines 2023

Set type: genes whose CRISPR knockout reduces the fitness of a cancer cell line
Resource: https://depmap.org/

Genes (427):
RRAGC, RPRD2, MYBL2, ISCA1, NCOR1, FAF2, KRTAP17-1, PRORP, VASP, UQCRB, NME2, MRPS31, WDR26, RFWD3, FERMT1, USP19, CDH26, KLF5, TMEM201, MRM1, REXO2, PARS2, ATXN2, MRPL28, SHLD2,
ZNF91, IHO1, RELA, CXXC1, RAB6A, PIK3CA, TSC22D2, CAMLG, KIAA1143, MRPS6, MRPL54, UXS1, COIL, NOA1, PEX10, PRCC, RTN4IP1, APC, MPHOSPH8, EPHA10, MUS81, TMEM167A, OR6C6, METTL17, USF2,
EXTL2, PPHLN1, ZC3H10, SLC4A7, GGN, GGA3, KRTAP5-1, TMT1A, C1QBP, ARID2, PHF23, CR1L, CHRNG, PDCL, ZFP36L2, HOXA9, RAB10, CNOT2, DNAJA1, UBA5, COMTD1, NAF1, MIMS1, SMIM7, CNOT7,
MRPL2, EXOC8, DPH2, INS, SPATA33, CCDC137, IBA57, CAMKK2, NCKAP1, GIGYF2, COX5B, UFM1, MED7, RABL2B, VEZF1, ATP5PF, TIPRL, NDUFAF3, LIN54, KLF16, SERF2, MRPS35, RCOR1, EXOC2, ZC3H3,
LRRC37A3, GLRX5, MRPL22, GPR137, MRPL48, RHOA, COG2, PSME1, ATP5IF1, FANCI, FAAP100, CHST8, GOLGA6B, ZNF622, SETD5, KEAP1, SCG5, UBE2Z, CERS2, JUNB, HSD17B10, AARS2, FASN, INTS15, ARHGAP11A,
SPICE1, NUTM2A, CCDC144A, GPI, TAF4, CCDC106, MRPL3, NUDT16L1, CYB5R4, C16orf86, HUS1, NDUFB11, CEP97, FOSL1, H2AC7, PABIR1, USH1G, OR8I2, GOLGA8N, CACYBP, CCDC12, MRPS25, PTCD1, SSBP1, WWTR1,
CDC25A, UBB, NFYA, SEPHS2, EIF5B, RTRAF, GADD45GIP1, TMEM242, RRP36, SGPP1, LLPH, NUDT13, MRPS9, UBE2Q1, ICE2, TLCD1, ARHGEF5, PYGM, LENG1, UBE2V1, MTCH2, CDK6, PKN2, UBE2J2, MSL1,
LENG8, JMJD6, ARMC6, HSD3B1, MXRA7, PCIF1, ARTN, UMPS, TMEM39B, IRF2BP1, RFC1, CD46, CUL2, MRPS18B, RSAD1, IRS2, MRPS26, NDUFB8, PROCA1, BCAP31, CD2BP2, VPS16, ITGA3, CTNNA1, CIAO2A,
TRUB2, RPUSD4, AKIRIN1, UBE2S, DMKN, UBIAD1, NDUFA6, DDX1, GRHL2, MRE11, PPARGC1B, QRSL1, MLX, HARS2, SERINC4, DUXA, ELMO3, OR7C2, MRPS18C, COX6B1, AHNAK, TRIT1, BRIP1, PYURF, RARS2,
RAF1, GATC, REM1, RRAGA, TRAF4, PXN, NDUFAF4, MRPL14, KCTD10, HK2, UBA6, MRPL47, ARPC5, EHMT2, BAP1, TGFBR1, MRM2, HIGD2A, MBTD1, KATNB1, GSTP1, SPTSSA, GPR137C, BRD1, WASF2,
ENO1, NME6, SUGP2, ITGB1, WARS2, MRPL16, TEN1, DDRGK1, ARHGAP29, SLC25A5, COX18, BRCA2, TEKT4, NISCH, GNAQ, TUBB4B, BCAR3, FAAP20, GOLGA8R, EEFSEC, C9orf78, CDC50A, MRPS27, UQCRQ, MAPK1,
SLC2A1, NDUFA2, RASGRP2, SLC30A9, MRPL58, COX4I1, DNLZ, CHTF18, HOXA11, LTB4R, ERCC4, L3MBTL1, GATB, PPME1, DPH1, LCN15, SPAG5, LTBP3, MRPS28, CNIH4, POLR1G, MAEA, EIF4H, IGF1R, ZFC3H1,
RANBP1, PBRM1, ARHGEF11, HADHA, MEAF6, TAF1D, MT2A, H2AC8, RGP1, ZNHIT1, TIMMDC1, CARS2, RBM33, PLIN4, ALDOC, ISYNA1, SLC7A5, MYLIP, KIF18B, BIRC6, KRTAP5-3, SHOC2, PIEZO1, TBL1XR1, BRD7,
TTC7A, SH3BP5L, ZNF417, DNAJB6, XRCC2, WDR76, MZF1, RCC1L, PPARG, PDE8B, POM121, LCE1B, KCNJ9, NDUFA13, YEATS2, H3-4, MRPL12, ANKRD17, NDUFS1, XXYLT1, FAM222A, CYC1, TIPARP, PARL, COASY,
MTRF1L, H4C1, HNRNPA1L2, RNF40, CROCC, MRPL18, FANCD2, PIGY, NDUFC1, KRAS, NDUFB4, TPRKB, PAQR6, DPY30, BCAR1, CAD, EFR3A, MED24, TEAD1, IRF2BP2, COXFA4, MRPL24, EIF4E2, PDCD5, RMND1,
FOXK1, BRK1, ARHGEF7, MZT2A, NCOA4, IDH3A, CEP85, NXT1, HSD17B7, CPAMD8, STT3A, PTTG1, NCDN, STX4, RASA4, COX6C, NDUFA5, EDC4, COG4, MRPL20, PAK2, MRPS7, JPT1, SMURF2, IMPDH2,
MPRIP, HCFC1R1, UQCC3, MARK2, NSMCE4A, GMNN, CADM4, CNN2, ILK, UBR5, AJM1, OST4, GLRX3, MORC2, TRIM28, SNRNP48, HNRNPUL2, NPEPPS, NDUFS2, EPOP, PAQR4, SLC3A2, GLUL, ATP5ME, AHCYL1,
OR10A4, EGR2
